CACNB1 (Homo sapiens): relations recorded in curated interaction databases

CACNB1 interacts with APP (BioGRID) [PMID 21832049]; ATN1 (IntAct/BioGRID/HPRD) [PMID 16713569]; CACNA1A (HPRD) [PMID 1370480]; CACNA1C (IntAct/DIP) [PMID 18535142]; CACNB2 (IntAct/BioGRID) [PMID 28514442, 33961781]; CACNB3 (IntAct/BioGRID) [PMID 28514442, 33961781]; CBARP (IntAct/BioGRID) [PMID 28514442, 33961781]; CCZ1 (BioGRID) [PMID 33961781]; CCZ1B (BioGRID) [PMID 33961781]; CTBP2 (IntAct/BioGRID) [PMID 32296183]; DYNLL1 (HPRD) [PMID 14760703]; EYA1 (BioGRID) [PMID 33961781]; GEM (IntAct) [PMID 17052716, 35122502]; KLHL15 (IntAct/BioGRID) [PMID 28514442, 33961781]; MAX (BIND) [PMID 12808131]; MYC (BIND) [PMID 12808131]; NEDD4L (BioGRID) [PMID 19953087]; NEK4 (IntAct/BioGRID) [PMID 25798074]; REM1 (HPRD) [PMID 14623965]; SRPK1 (BioGRID) [PMID 23602568]; TAF1 (BIND) [PMID 12808131]; WDR75 (IntAct/BioGRID) [PMID 28514442, 33961781].
CACNB1 is in a complex with CACNA1S (IntAct) [PMID 14681455, 15111104, 16382099]; CACNA2D1 (CORUM) [PMID 28603497]; CACNG1 (IntAct) [PMID 14681455, 15111104, 16382099]; SIGMAR1 (CORUM) [PMID 28603497].